# GOBP_FAT_CELL_DIFFERENTIATION

Organism: Homo sapiens
Source: MSigDB 2026.2.Hs, GO biological process

fat cell differentiation

Members (191):
AAMDC, ADIG, ADIPOQ, ADIRF, AKT1, AKT2, ALOX5, ALOXE3, ANKRD26, APPBP2, ARL6, ASXL1, ASXL2, ATF2, ATF5, AXIN2, BBS1, BBS12, BBS2, BBS4, BBS7, BBS9, BCAT2, BMAL1, BMP2,
BMP7, BSCL2, C1QTNF3, CARM1, CBX4, CBY1, CCDC85B, CCN4, CDS1, CEBPA, CEBPB, CIDEA, CLIP3, CMKLR1, CNTN2, CREB1, CREBL2, CTBP1, CTBP2, CUL2, DLK2, E2F1, EGR2, EHMT1, ENPP1,
EP300, ERAP1, FERMT2, FFAR2, FFAR4, FITM1, FITM2, FLCN, FNDC5, FOXO1, FRZB, FTO, GATA2, GDF10, GDF3, GDF6, GNB3, GPER1, GPS2, GRK5, HMGA2, HNRNPU, ID2, IL11, IL6,
INHBB, INS, KLF4, LEP, LMO3, LPL, LRP3, LRP5, MAFB, MED1, MEDAG, MEST, METRNL, MIR103A1, MIR106A, MIR107, MIR128-1, MIR138-1, MIR17, MIR181A2, MIR21, MIR27A, MIR27B, MIR29B1, MIR448,
MIR483, MIR548D1, MKKS, NAPEPLD, NOCT, NPR2, NR1D1, NR4A1, NR4A2, NR4A3, OSBPL11, OSBPL8, OVOL2, PER2, PIAS1, PIM1, PIN1, PLCB1, PNPLA3, PPARD, PPARG, PPARGC1A, PRDM16, PSMB8, PTGR3,
PTGS2, PTPRQ, RARRES2, RBX1, RETN, RORA, RORC, RREB1, RUNX1T1, SACK1A, SDF4, SENP2, SFRP1, SFRP2, SH3PXD2B, SIRT1, SIRT2, SIRT6, SIX1, SLC39A13, SLC7A10, SMAD3, SMAD6, SOX13, SOX8,
STEAP4, SULT1E1, SYAP1, TAF8, TCF7L2, TFAP2B, TFE3, TGFB1, TLE3, TMEM120A, TMEM120B, TMEM64, TNF, TRIB2, TRIB3, TRIM32, TRIO, TRPM4, TRPV4, TTC8, UCP1, VSTM2A, WDFY2, WNT1, WNT10B,
WNT5A, WNT5B, WWTR1, XBP1, YAP1, YTHDC1, ZBTB16, ZBTB7A, ZBTB7B, ZC3H12A, ZFP36, ZFP36L1, ZFP36L2, ZFPM2, ZNF385A, ZNF516

Exact source: GO:0045444
